# Lucerastat

Organism: Homo sapiens
Source: Probes & Drugs

Targets (6):
- AGL (amylo-alpha-1,6-glucosidase and 4-alpha-glucanotransferase): biochemical pActivity 5.0
- GAA (alpha glucosidase): biochemical pActivity 5.82
- GBA2 (glucosylceramidase beta 2): biochemical pActivity 6.52
- MGAM (maltase-glucoamylase): biochemical pActivity 5.0
- PDGFB (platelet derived growth factor subunit B): biochemical pActivity 6.34
- UGCG (UDP-glucose ceramide glucosyltransferase): inhibitor; biochemical pActivity 5.0; cellular pActivity 5.0; drug target
